Set: HUH28 BILIARY TRACT
Species: Homo sapiens
Database: Enrichr library Cancer Cell Line Encyclopedia
Set type: genes highly expressed in a cancer cell line relative to other lines
Resource: https://portals.broadinstitute.org/ccle/home

Genes (143):
PPP4R3C, ZNF449, CACNG7, HS3ST3B1, SLC24A3, C5orf46, GCOM1, OR8B8, SPATA22, RTL3, ROS1, CHSY3, SLC2A4, HSD17B6, RSPO3, CRISP1, C5orf58, MGC12916, LOC283688, TYRO3P, MAGEC2, LOC100506351, PLXDC2, PID1, GCM2,
ADAMTS16, NPPB, SMIM43, GREM2, LDB2, HSPB3, RYR3, ADAMTS10, KCNB1, CNN1, PLPP4, ABCA7, CNGA3, LINC00474, GLIS1, FLJ33996, PODNL1, COL4A4, LOC100507033, CTAG2, PRSS30P, SPATA31D1, KRTAP19-3, DCAF4L2, PRCD,
MYL2, MGC2889, HAPLN1, GARIN1B, SPEG, XK, PLD5, CHI3L1, NFASC, TRPC4, ZNF366, HTR2A, ST6GALNAC5, IGHV4-34, ACKR1, SFRP4, PRKG2, ADGRL4, MMP3, OR10A5, LOC340094, BRINP1, NDUFC2, CTIF, PRLH,
IL11, DNAH11, ROR2, MCTS1, RIMS1, LOC100507193, KCND1, PALMD, FAM124A, LOC338862, EDIL3, CDH18, TWIST2, CD36, LOC100507632, GGT5, THBS2, LOC100506104, PTGDS, PTGDR, NCAM1, TLL1, LOXL3, LOC400655, KCNJ6,
NAT16, SCN1A, SYCN, SUN3, KLHL4, GP6, LOC151760, RNF17, FMR1NB, FMN2, COLEC12, FRMPD4, LHX8, FNDC1, NREP, BDNF-AS, LOC643355, C11orf42, ASB5, ADAMTS5, LOC285456, LINC00470, ZPBP, ITGA11, KALRN,
OR8G2P, LOC729164, CADM3, PPP3R2, CLN5, LINC01561, ANKRD30B, MINAR1, TRAV39, COX7B2, PLCZ1, MTCL2, LINC00687, FLJ35946, LOC441601, DSCR8, ADCYAP1, RARB
